Compound: oxytetracycline
Species: Homo sapiens
Database: DSigDB
Evidence: text mining of abstracts

Genes named with it (5):
- BBS9 (Bardet-Biedl syndrome 9): PMID 21797002, 22970565, 23870544, 23820952, 23869853, 22611942
- FBN1 (fibrillin 1): PMID 24250346, 21219344, 24465975, 23295679, 21458012, 20662305
- GPX1 (glutathione peroxidase 1): PMID 21966107, 21642000, 22554571, 24390127, 23333517
- KSR1 (kinase suppressor of ras 1): PMID 21146332, 22446117, 23503095, 21232883, 24278636, 22127168
- SLC7A1 (solute carrier family 7 member 1): PMID 20800878, 24008007, 21966107, 21642000, 22554571, 24390127
